Curated Gene Ontology annotations of one organism
Evidence codes: EXP inferred from experiment; IDA direct assay; ISS sequence or structural similarity

RNA stabilization (biological process, GO:0043489)
- Q69422 (Genome polyprotein): involved in, IDA PMID:18033802

host cell cytoplasm (cellular component, GO:0030430)
- Q69422: located in, ISS

host cell endoplasmic reticulum membrane (cellular component, GO:0044167)
- Q69422: located in, ISS

host cell lipid droplet (cellular component, GO:0044186)
- Q69422: located in, ISS

host cell mitochondrion (cellular component, GO:0033650)
- Q69422: located in, ISS

host cell nucleus (cellular component, GO:0042025)
- Q69422: located in, ISS

protein-DNA complex (cellular component, GO:0032993)
- Q69422: part of, IDA PMID:18033802

ATP hydrolysis activity (molecular function, GO:0016887)
- Q69422: enables, EXP PMID:10497107

DNA binding (molecular function, GO:0003677)
- Q69422: enables, IDA PMID:18033802

DNA/DNA annealing activity (molecular function, GO:1990814)
- Q69422: enables, IDA PMID:18033802

RNA folding chaperone (molecular function, GO:0140691)
- Q69422: enables, IDA PMID:18033802

RNA strand annealing activity (molecular function, GO:0033592)
- Q69422: enables, IDA PMID:18033802

ribonucleoside triphosphate phosphatase activity (molecular function, GO:0017111)
- Q69422: enables, EXP PMID:10497107

Organism: GB virus-B
